# enhanced neuronal migration

Organism: Mus musculus
Source: Mouse Genome Informatics, Mammalian Phenotype annotations of single-gene genotypes

increased ability of immature neurons to move from germinal zones to specific positions where they will reside as they mature

Genes whose perturbation gives this phenotype (3):
- Adgrg1 (adhesion G protein-coupled receptor G1): Adgrg1<tm1Lex>/Adgrg1<tm1Lex> PMID:18509043
- Psen1 (presenilin 1): Psen1<tm1Bdes>/Psen1<tm1Bdes> PMID:10421573; Psen1<tm1Shs>/Psen1<tm1Shs> PMID:12391611
- Robo1 (roundabout guidance receptor 1): Robo1<tm1.1Ljr>/Robo1<tm1.1Ljr> PMID:16690755

Identifier: MP:0014552
Parent terms: is a abnormal neuronal migration
